# GOCC_U4_SNRNP

Organism: Mus musculus
Source: MSigDB 2026.2.Mm, GO cellular component

U4 snRNP

Members (47):
Gm24265, Gm22116, Gm22106, Gm25177, Gm25131, Gm23214, Gm25270, Snrpn, Gm25179, Gm22720, Gm24695, Gm24459, Gm25102, Gm23429, Snrpd1, Gm25284, Snrpe, Gm25279, Gm23459, Gm26254, Gm24635, Gm25899, Gm25995, Gm22956, Ddx39b,
Gm24256, Gm25289, Gm22005, Snrpb, Gm25806, Gm26478, Prpf31, Snrpd2, Snrpg, Snrpf, Gm22122, Gm24141, Gm26425, Snrpd3, Gm24407, Gm25104, Gm22717, Gm25176, Gm25135, Gm22985, Gm22479, Gm22249

Exact source: GO:0005687
